# Pluripotent Stem Cells Reprogramming

Organism: Homo sapiens
Source: miEAA, TAM Function precursor

microRNAs (20):
hsa-mir-29b-1, hsa-mir-29b-2, hsa-mir-520d, hsa-mir-302e, hsa-mir-181b-1, hsa-mir-4328, hsa-mir-302c, hsa-mir-181a-1, hsa-mir-302b, hsa-let-7b, hsa-mir-22, hsa-mir-302d, hsa-mir-27b, hsa-mir-145, hsa-mir-181b-2, hsa-mir-302f, hsa-mir-4324, hsa-mir-367, hsa-mir-181a-2, hsa-mir-302a
